Compound: 5-(N,N-Hexamethylene)amiloride
Species: Homo sapiens
Database: DSigDB
Evidence: PubChem bioassay activity

Targets (11):
- ATAD5 (ATPase family AAA domain containing 5): Potency 16.3535 uM
- CYP1A2 (cytochrome P450 family 1 subfamily A member 2)
- CYP2C19 (cytochrome P450 family 2 subfamily C member 19): Potency 5.0119 uM
- EHMT2 (euchromatic histone lysine methyltransferase 2): Potency 50.1187 uM
- KCNK3 (potassium two pore domain channel subfamily K member 3)
- MPHOSPH8 (M-phase phosphoprotein 8): Potency 44.6684 uM
- MRGPRX1 (MAS related GPR family member X1)
- OPRD1 (opioid receptor delta 1)
- OPRM1 (opioid receptor mu 1)
- SLC5A7 (solute carrier family 5 member 7)
- TDP1 (tyrosyl-DNA phosphodiesterase 1): Potency 7.0795 uM
